microRNA set: histone H4 deacetylation (GO:0070933)
Species: Rattus norvegicus
Database: miEAA, GO Annotations indirect mature

microRNAs (1):
rno-miR-29a-3p
